# MECOM (MDS1 and EVI1 complex locus) (part 1 of 3)

Organism: Homo sapiens
Source: TFLink, small- and large-scale evidence

Targets (10439):
ZNF589, ENTPD7, NAT14, PSMD2, ZNF580, PSMA2, SATB1, CIPC, BBOF1, SPSB3, HSCB, SPRY1, RAB26, SNRPD1, ADAM17, ZNF529, CNNM3, HGS, SORBS2, SLC35C1, DKK1, NPR3, METTL25B, ITPKC, PTPN7,
GRWD1, RPF2, SGK3, GID4, KIF3B, DDN, MRRF, NDST3, ANAPC5, RAB11FIP5, TMED9, ZNF366, COP1, CTTN, GMDS, ABI1, CCNB2, PAQR8, VKORC1, MIR9-1HG, TRAV6, SUPT6H, HIBCH, MAPK1IP1L, FASN,
KIAA0825, DGCR2, MAPRE3, LPIN3, SMIM10L1, LCP1, C8G, RNF170, CWC15, TSACC, ABCB1, CFAP144, DCUN1D1, TYK2, COL17A1, SYTL2, KBTBD6, POM121L2, SAFB, RBM27, PBX1, QRFP, GRIK4, RHBDD2, TEX261,
DTWD1, RFT1, ALDH3B2, RUNDC1, ARL15, CNKSR2, SLC25A45, ZBTB47, FSIP2, RABGEF1, CPEB3, B9D2, EGF, TOMM22, CCPG1, ANKHD1-EIF4EBP3, TSPAN17, ZBTB24, FHIP1B, VPS9D1, EDC4, SPATC1, AGMAT, TMUB1, HINFP,
C19orf44, TRIM11, CCDC57, USP10, ST8SIA1, STAG1, RGS14, MIS18A, RNF186, TRIM31, PJVK, CILP, EXOC6, CD300LB, TBC1D16, C1orf174, CHDH, UBE2D2, ATIC, MICOS13, POLR2C, CCDC15, SSR2, MGLL, SMARCAD1,
SMCO4, TLCD4-RWDD3, FSTL3, ASAP3, LZIC, TMEM185A, SYP, PBLD, ZNF787, ATP10B, ZNF414, CNPY3, SFTA2, AK4, SYT17, UBE4B, CXXC1, TAF11, LRFN4, LILRB3, PRRT1, NDUFV3, ZFAND3, FPGT, TADA1,
MBD4, PTCD2, GON7, SLC25A44, ZFP91-CNTF, MEF2D, C9orf43, ACSL3, ZNF608, VPS33A, MRPL19, HNRNPH3, GLUD1, BLVRA, LTN1, USP37, RSL1D1, ZNF567, ITFG2, PXMP4, TXNDC17, WBP1L, GRK4, HSD17B11, SLC9D1,
DPH6, CACNB1, FFAR1, MLEC, IGLV1-47, VPS35, CLIP4, TNFRSF1A, TOM1L1, TRAPPC14, PITPNM3, MIXL1, PIK3IP1, NT5C2, BTBD9, GPR137C, STEAP1, MATCAP1, BEND3, COX6A1, RGS1, DDX23, MSI2, PSMD4, ZNF441,
SKIDA1, ACTR10, KLHL2, RASL10A, PPP4C, DCP2, WDR31, TMEM223, TESK1, CTDSP2, RALBP1, UCP2, NCAM1, TPR, APOL2, MEX3D, PLCB1, GSTA4, OXSR1, YIPF7, RPS19, STMND1, FAHD1, HILPDA, MROH8,
ADGRE1, UBIAD1, ATXN7L3, BANP, RBM8A, USP20, VMA22, TACR2, SLC12A2, ENPP3, SMPD3, ANKRD28, MYL12A, CCDC134, C18orf32, DISP2, SUMF1, ZFP28, FSD1L, NR6A1, CCNA1, KNG1, TM6SF1, SHMT1, PTGR2,
CHMP2A, SAP30L, ZNF280B, SIRT3, ORMDL2, ARHGAP15, KMT2B, SLC38A5, PLEKHG5, TRIM59, SNAP29, TMEM101, ADARB1, N4BP2L1, CHST10, SCIMP, TEX10, HERC4, LONRF1, CPNE2, HRAS, NUP85, PRICKLE3, FABP2, CD74,
ZNF584, DUSP2, EDF1, CAB39, CAPG, ADD1, AVEN, SGPP1, SEC24C, DDX5, BICDL2, S1PR1, SLC68A1, OPRL1, FBXW9, PLOD2, RDH5, MLLT10, UQCRQ, TMEM67, FOXN3, PMM1, AHCTF1, DDX21, IFI30,
ZCRB1, TECR, TIMMDC1, SGMS1, RFX8, ADGRA3, HEXB, EOGT, VNN2, PARP9, MIEF1, IKBKB, CCDC91, BAZ1B, PRRC2C, DCAKD, DNMT1, ZNF212, GDPGP1, ANKRD36B, C16orf54, ALPK1, STEAP3, MYD88, SCN4B,
ZNF44, PPP1R14A, SYTL1, NEDD8, TIMP1, DENND1C, HS1BP3, ZBTB44, PPP3CA, USP35, CASTOR1, B9D1, SPOCK1, CACNA1C, CCHCR1, MOB1A, GPR137, TFCP2, ZNF517, SNAI3, MMP15, MRPL47, PPP1R3E, SUGP1, CAND1,
NPBWR2, FAABTP, VPS11, KCNK13, SMG1, HEBP2, PIP5K1A, PPP2R2A, PSME4, SLC25A46, MCC, SSH3, DUSP23, KPNA2, CENPW, FLCN, ANXA2R, GPR158, MED1, COIL, RRM1, C19orf25, PRPF38B, KLF4, FAP,
OLFM2, UBE2S, UROD, SMPD4, PSMB4, SETX, GTF3C2, RAB13, DUS2, FKBP9, EBAG9, FBXO4, KIF11, MED29, AHNAK, GPX1, IDE, DTNB, MOCS2, PIERCE2, FANCB, IHH, FNDC11, ZNF184, H2AX,
SPATS2L, DPYSL2, EP400, HNRNPA2B1, IRX5, KIF9, DDIT4, POR, S100A11, PHKB, RHOBTB2, TLCD3B, NCOR2, CHRAC1, FERMT2, ABRACL, SLC5A6, TLK2, TRIM37, ESYT1, HTATSF1, WSCD1, RPS6KA2, HSPH1, YAF2,
SH2B2, RPS4X, RNF2, BOLA2, LFNG, UBXN10, EME1, MCRIP2, FBXO41, ERCC6, POLR1C, KIAA0753, SERTAD1, DUSP18, CBX3, DNAAF2, DTNBP1, RIN3, WBP2, METAP2, SFI1, ATXN7L2, CCDC25, KLHL7, IFFO1,
RASGRF1, RAD21, KCNS3, KRTAP5-7, INPP4A, SFN, RHEB, RPL5, NRM, NBN, C9orf153, IGFL4, RPA3, ARL5B, DHPS, DNAJB14, NSUN5, TRPV2, FGD3, ITPRIP, C8orf76, LRRC28, MST1, MRPS23, SIL1,
RIC8A, PRR5, RFC1, RECQL4, STARD5, LY6K, ZSCAN25, RUVBL1, BLTP3B, STRIP1, ADAM23, MBD3L1, CFAP210, PER1, CPOX, LRP3, SSPN, STN1, CCDC112, TAF6, HOOK3, C5orf15, PLEKHO1, RPL8, TCEA1,
MELTF, TMC4, ELP1, RNF166, MS4A8, PSIP1, PITRM1, GRAMD4, CREB3, TNFRSF10C, PUM1, MAGOH, JUP, ZNF566, POMT2, EXOSC4, GFAP, GNB3, EHMT1, SEC61A2, HNRNPD, AFG3L2, ABRAXAS2, TMEM186, GARNL3,
PKIA, TRIM33, JADE1, HTRA3, RTTN, COX8A, NUDC, C4orf50, CPNE7, CEP85, C18orf54, KMT5C, TTLL9, DYNLT5, PPM1A, PDE4C, TRIM7, DNAJC19, PSKH1, NHSL3, PTTG1, PODNL1, ERCC3, CASP6, NFKBIE,
JSRP1, SCNN1A, SND1, TBX4, VAMP2, MADCAM1, AQP3, PRKD2, GRHL2, NELFA, CNTNAP2, C1orf198, MS4A4E, PCID2, TTLL13, LEMD3, BARX2, WDR91, IL6ST, TMEM184A, CRELD2, APRT, PNPO, TLR10, GPR161,
C11orf68, ACKR3, CAPN14, TEDC1, HDAC7, STAM, ITGA4, KICS2, DDB1, TOMM7, NAALADL2, TIGIT, PELI3, TMEM107, LAPTM4A, TMEM187, SLC38A1, ZNF638, ILK, COA6, ALG12, FAM86B1, MISFA, PYGL, CLCF1,
WDR38, PLIN3, HIGD2A, E2F7, C4orf36, TESMIN, C5AR1, MRS2, ATL1, RAB6A, APEH, SLC24A1, ALG2, CABLES1, RANBP10, PPP1R10, ZDHHC9, GTF3C1, MMP25, NDUFB4, RNH1, TBC1D2, INO80E, TTLL12, PRRG4,
SLC9B1, GPSM2, PRMT7, WDR12, AQR, EMSY, SRSF3, HDAC8, DNAJA4, RHOBTB1, CHCHD1, CCDC38, TRIT1, AARS2, DHODH, SLC39A10, SUGCT, DGKI, ERRFI1, CNIH2, SPINK6, CYP2R1, OXNAD1, AEBP2, DONSON,
SSB, NBPF19, CORO7, PRRC2A, QTGAL, IRAG2, GNG5, DPH3, CPAP, UBR7, CFAP251, TNKS2, ANKRD13D, ZNF185, HECTD1, TBC1D1, LRCH4, RNF141, YBX3, IL20RA, TRAJ44, OSBPL9, ERVFRD-1, RNF40, PTDSS2,
ACOT9, PIWIL2, GORASP1, INTS15, PRNP, ADAM22, MPG, DENND11, IQGAP3, TANK, SPINT2, RNF25, HIP1, STAP2, GLIPR1L1, MCOLN1, ANKRD54, VANGL1, RSRC2, CCDC175, STBD1, SCAMP5, MRPL46, VSIG10L, GLTPD2,
TZMP1, CFAP54, MAPK10, PFKFB3, ACADVL, AKR7A2, ARID2, NLRC5, SMPD2, MRPS7, TNC, MOCS3, XKR9, NDUFB8, CYRIA, CCNC, CD247, BCAT2, SDCCAG8, MED25, INTS9, ATP23, LETM2, HES4, PRCP,
UQCC6, DLEU7, ZNF92, RGL1, BRF1, SAPCD2, TUBG1, NEK3, LARS2, PEDS1-UBE2V1, PIK3R5, RGS10, MYO1G, IVNS1ABP, SNX1, UBR3, OST4, MTRFR, HOXB6, ALAS1, MED27, ZNF747, SYCE3, OR6B3, ARRDC2,
WT1, TUBGCP3, GEMIN5, PLSCR1, CD68, RPL36, CLN8, ARL16, RFX2, ATP8B4, COPS4, POU2F3, DCAF13, GPR162, CA1, IRF2BP2, DKK2, MYSM1, TAF13, CCNDBP1, UQCR11, TMEM150B, RAPGEF3, SOCS7, OVCA2,
FADD, ARF1, MYPOP, TST, TREML2, RAB12, WRN, PLD1, HOMER2, MEIOB, UGT3A2, GRIN2C, BNIP1, SFT2D1, RPL6, TBC1D14, SIGLEC7, PLK4, NOB1, C5orf22, FLVCR1, MED19, ZNF16, TECPR1, CNTRL,
P2RY11, BAZ2A, RBSN, RIPK2, CHST11, APTX, SAMM50, KMT5B, PDK1, PAK1IP1, LITAF, CDCA7, PPP2R5D, EDN1, TMEM147, SIM2, TSSK6, RIMKLB, KIF18A, TNFSF13, FZR1, GRHPR, DDIAS, MYO5C, RNF8,
ALDOA, SELENOI, NET1, LRRC58, MTHFS, RPS28, UGP2, AZI2, G3BP2, ULBP2, PPP1R35, UBE2Q2, CHMP3, CCS, MEIS3, ASXL1, AK6, KCTD2, GPR75, NAPA, ZNF800, TM9SF2, CSTPP1, COPS2, ATAD1,
TSNARE1, POLR2K, ZC3H4, TEX30, ICA1L, BCL10, EIF5, CIMAP2, PLEKHG6, PET100, GEMIN2, BTBD8, DMRTA1, TARBP2, LTBP3, MEIS1, NR3C2, BCL2L15, GPR85, CENPBD1P, SLC11A2, THAP2, FHL2, PSMA7, GTF3C5,
FANCA, ATP5MG, SLC67A1, SESN2, EMCN, RDX, STRAP, KDELR1, HYOU1, TASOR2, ETFRF1, TTC14, RBL1, METTL2B, UFD1, ZDHHC7, AQP11, TXNDC16, MIS18BP1, JCAD, IFTAP, SMAD2, TSG101, SLF1, HTT,
GPX6, FEZ2, BTN3A2, A2ML1, DCAF4, PLXNC1, TRMT10C, GTPBP3, IL1B, FRAT1, PDK3, IFT57, SYAP1, SLC4A11, SLC9A2, PRPF39, ZNF200, SCAF4, PRRT4, PMM2, PITHD1, OGFRL1, CELF6, EPC1, MAEL,
CDC5L, PAK6, IRF1, TMEM255B, CSF2, ERN1, ZNF32, DFFB, ATF6B, ZKSCAN5, DORIP1, NUCLEOLIN, SLC9A4, ZNF547, PTPRB, CTBP2, OFD1, HSPA4L, KAT14, TENT4A, VWDE, PPP2R2C, PTGS1, RNF223, NOS1AP,
BICDL1, COA1, MRPL52, NOD1, VHL, THAP4, FBXO34, EMP1, ATAD2, GTPBP8, TTC38, CCDC163, PRDM1, SERAC1, TCF19, TCF4, CCDC88A, SPATA33, CRLS1, ABHD5, ERH, IL17RD, BCL6, PGM1, YARS2,
PC, OAF, FAM111A, LSM7, HAPSTR1, TGM5, FBXO28, RHCG, POLG, DGAT2, MANBAL, IYD, MRPL41, RAPGEF6, GATD3B, NIF3L1, FNBP1, GALT, ELP5, RIPK1, TMEM191C, ETFBKMT, LGALS12, BCAS3, SERTAD2,
TRAIP, FAM78A, TRAV34, FAM227A, CD72, PRKAR1A, CPTP, RNASEH1, NOL3, MZF1, TMTC3, RIF1, GSDMA, DUSP6, USP21, MRPS22, DRG1, HSDL2, MAT2B, ITGA2B, FBXW11, CDCA4, SCYL3, ITPR1, CABLES2,
CEP135, KPNA3, COPG2, ACO2, LTV1, SHBG, ESPNL, RIOK3, ANP32B, GSN, ACTMAP, CCDC69, COL20A1, MSX1, DET1, CLASP2, SVOP, CCNJ, PIP4P1, ARHGEF1, LMNB1, WIZ, CD53, SNX8, HS3ST3B1,
PRPF31, NUDT16L1, SYNJ2BP-COX16, SLC39A11, BCAS2, CAPN5, CHRNA9, H3C1, AKAP8, ATM, FRA10AC1, TBPL2, YAE1, PRR19, OCRL, CD163L1, SMARCE1, AP4E1, BLOC1S5-TXNDC5, DMTF1, DENND1B, PIN4, USP28, RAB3IL1, FMNL1,
BRF2, ST3GAL5, KPTN, GPANK1, RITA1, TRAPPC12, JUNB, CAT, ATP5MC1, TOB1, TMX2, ZC3H13, FAM174C, SHPRH, TP53TG5, WFDC3, EEF1A1, PITPNB, TRIM5, API5, TAL1, ADAP2, GIPC2, HSD11B1L, CACNB3,
CYC1, HTRA2, NCKAP5L, ANP32A, COPA, PPHLN1, NCK1, AURKB, ARMH4, CNIH1, DUS4L, MLN, MAPK6, CYP2S1, ZFR, ZEB1, TCF25, SIGLEC10, PPARGC1B, NUDT18, TGIF2, THBS3, SARS2, CEP72, HNRNPH1,
ASB8, RRM2, KLHL6, NFIC, TMEM234, U2AF2, KRT7, CCDC24, MYOF, MAX, LYSMD1, MFHAS1, TRIM25, CYB5R1, WAPL, HPS4, NPAT, STXBP6, RPRD2, PLAG1, SLC12A3, MRPS14, CMTM6, ZNF77, RUNX1T1,
ZC3HAV1L, ATP6V0E2, HELLS, PMVK, C2CD5, ACSF3, ABHD16A, RAB3C, SLC35A4, BICD2, BPTF, GDF9, CYP4F12, SH3TC2, RPL7A, MYADM, TOP1MT, CHRNA7, CCDC30, STX5, PDE1B, CMC2, CSNK1G1, NME6, CRELD1,
MAP3K9, JPH4, ZFYVE16, SEC31A, PDS5A, CYP2J2, CCDC124, ROM1, CREBL2, RAD1, SCNM1, ADGRF3, TRAPPC6A, PARP10, ERBB2, AGO4, PELI1, RAD54B, MRPL53, KLRG1, CHFR, DSTYK, NLRP3, APH1B, REV1,
BLMH, POLRMT, ARTN, RNF168, PDE5A, E2F8, PSD, LIPG, ATN1, DNAJC3, CHD1, PKN1, VAMP4, LRRC57, RRS1, ATP5PO, HNRNPF, LINC02694, TSLIG2, RNF182, PBX3, SMIM26, C1GALT1, DDX3X, GPAT3,
ZFP36L2, FAM228B, MESP2, B3GALNT2, TMOD3, PEBP4, HOXA13, TAGAP, LURAP1L, HECW2, VTI1A, SLC33A2, ANXA11, AKIRIN2, SPDL1, MACO1, SYT11, PRF1, CALD1, AKT2, NUP210, TRAPPC4, IFT38, USP8, RBM7,
C6orf136, TMEM135, SLC17A4, HERC3, LIN9, ERMAP, CAST, TUBA1B, MB21D2, WNK4, SLC16A9, GRAMD2A, RPS11, RBL2, OTUD1, PRUNE1, SAMD11, DNAAF10, TOR1AIP1, STON2, ACOT13, ACP6, NCAPH, PITPNA, ARFRP1,
CMBL, AP3S1, MARCHF8, SPMIP2, IGFL2, POLR2B, OARD1, IGLV9-49, TADA3, RNF213, OSTF1, SRBD1, GAD1, GLYR1, ATP2A2, ANKRD10, MSMO1, CANX, RBPJ, ISLR2, SPCS3, AP3B2, ETFA, MSL2, RHOA,
CFAP161, NEDD4, PIPOX, KATNAL2, FIBP, TIPRL, TAB1, CYP1A1, LRRC1, ROBO3, ZNF654, LMAN1L, TMEM117, SPATA12, ZNF25, CDC23, BRD3, GNL3, TINF2, CHCT1, PCTP, CAPN15, TRAV10, ZNF791, DNAJC25-GNG10,
FBXO43, BIK, HDDC3, RAI1, GYG1, FSTL4, YIPF4, SHISA5, R3HDM2, PLAUR, NUDT15, PPP6R3, SPATA16, ZMAT5, ENKD1, ZNF614, CCDC138, RFK, PGAP3, DDX25, DARS1, NRP2, ENO3, KDM4A, XYLT2,
REL, YWHAB, HENMT1, TP53I11, SLCO5A1, SLC16A13, PHACTR4, VCPKMT, ZNF775, LZTS3, SLC12A5, EEIG2, DIP2B, MARCHF2, TMSB10, CIC, MCM8, DCDC2B, RPS18, COQ8B, EGLN2, CEP250, IKBIP, TIE1, ENTREP3,
CLPSL2, CHKA, GCAT, PDCD10, WDR33, RAB33B, WDR20, SLCO2B1, GDPD1, FAIM, ARGLU1, ASAP1, SH3BGRL2, KTI12, RASSF3, SYMPK, HSPBAP1, ZKSCAN8, TDP2, MOK, NFKBIL1, VTI1B, OIP5, GDPD5, SPTBN5,
UQCC1, ITGAX, RBM15B, ANO2, TMC1, ZNF146, TAPBPL, PPAN, EPB41, KANSL2, SOAT1, TRAV36DV7, APLF, GRAP2, CPA1, MED18, MAP2K2, UNC45A, SCARF1, ARPC5L, FYB1, COMMD10, PATL1, MCM9, ECSIT,
AP1S3, RUNX1, COPS5, FRMD4B, MIA2, TTC23, ARID4A, CARD14, SMYD5, INTS11, STAC3, EFCAB7, DCLRE1A, PHLDA3, ROBO2, PSMB1, ZNF704, CENPQ, GCNT1, USE1, CYTIP, ZNF416, HEATR5B, CAPN1, TMEM62,
ARHGAP1, ZNF484, FDPS, ARHGEF19, TESK2, IL1RN, CRACD, SLC41A2, EP400P1, CCDC106, POLR2L, ICAM2, CACNA2D4, IKZF1, RNF214, SLC19A2, ALKBH6, PICALM, NUDT5, ATP7A, MYCBP2, PRRT3, ALOX12B, SACK1A, USP11,
PSAP, PARD6G, RBM39, EIF5A, CCDC3, TSNAX, ZNF544, ZNRF1, TSC22D1, RABGAP1L, SH3BGR, ATL3, LIMCH1, MAPK9, TBC1D10B, SEC24D, EPS8, KRABD4, AMFR, NKG7, KRCC1, NCAPG2, DNMT3A, RAET1L, SLC25A22,
CLIC1, TRIM24, GOT1, ERG, NAT1, MB, ZNF709, BPHL, MCTP2, YJU2, RHBDF1, CIB1, NME9, MT-ND5, PHYH, RPL32, EEF1E1, TMEM201, HS3ST1, LY6H, CPSF7, REV3L, CDC27, AP5M1, SFR1,
UBE4A, CASKIN2, RHEBL1, ZNF738, CPED1, CAVIN3, SPICE1, UBXN4, SUSD1, ZNF155, USF2, PURA, PLXDC1, UTP20, NDUFA6, NFAT5, SMARCA4, VPS26A, GCFC2, BCAR3, POLR3C, ARMC10, RCN2, CCNB1IP1, TRMT5,
PCNT, PDF, DPM3, PHF5A, TSEN15, FOXRED2, FLT3, GPATCH2L, CTSZ, ICAM3, UBE3A, MFAP4, LIN37, LYRM1, RWDD4, TREX1, HYLS1, ACSS1, ELAC1, PRPF38A, CALCOCO1, NFYC, SLC35D4, CCDC78, SAP130,
SRRM1, ALOX5AP, TMEM97, NDUFV2, ZNF273, ATP2B4, DNAJB1, PGP, NOTCH2NLA, RECQL5, SFSWAP, AGTPBP1, RPL9, IMPDH2, TMEM208, NBEA, NGDN, EFR3B, FOLR2, MAP1LC3B, BLOC1S3, GNB4, TMEM41B, PAFAH1B2, DDX11,
FDXACB1, IGSF9B, AHI1, TMEM59, MYEF2, PPARD, ZFAT, KRAS, ODAD1, ZNF12, ASCL5, CCDC97, FOXD1, PEDS1, NT5M, KCTD14, IL2RB, LDLRAP1, SLC7A5, ST3GAL1, MCM3AP, PEAK1, AURKA, SIGMAR1, TAGLN2,
NFKBIB, ZNF770, CD99, HACD4, STX18, ZNF585B, M1AP, STK36, FOXK1, TSPAN33, SKIC3, UGT1A6, NRDE2, ALG3, ZNF260, AAR2, CD163, CCDC85C, YAP1, EML6, GMFG, ACAN, ZNF592, ANKRD18B, TXNIP,
SLC17A5, C3orf38, CEP152, WAC, DIS3L, GK5, MAPK1, C12orf57, MICAL2, MISO1, KAZN, IRAK1, TRIM4, BCAP31, ZNF180, BCOR, DOCK4, SHANK1, PMF1, BIVM, PPIH, PAK2, SLC48A1, SPOUT1, FAM47E,
ATP6V1C1, MLC1, UBQLN1, TMEM9, CORO6, YTHDC1, OSM, ASB6, TRIM9, MYO3A, RMC1, EIF3J, DTNA, AGAP1, CACNA1A, SLC35D1, PRPF40A, TSHR, CFAP410, EIF3I, NUP37, POC5, PGBD1, MRPL49, DGUOK,
CDAN1, PLBD2, DBF4, TAF3, PAICS, TM4SF5, XIRP2, RAMAC, XPO5, TRGV1, WDPCP, NSUN4, SLC26A6, UGCG, ANKLE1, OBSL1, CARMIL1, PURB, SLC16A7, LPAR1, ITGA6, SMCHD1, INAFM1, TBCCD1, RAD51C,
CYP39A1, NACC2, TCP11L1, USP25, NCSTN, MRM3, LRRC32, TMEM230, MARCHF6, FBXO46, EXTL3, CDKN2D, ERC1, NEURL3, NUCKS1, MAPK7, ZNF653, SLC52A3, NAGK, E2F2, CDC73, DIRAS2, LRRFIP2, B4GALT7, SEC13,
NDUFAF1, TPMT, CFAP58, IDUA, ARPC3, NSMCE3, TANC1, SPATA1, DPY19L3, CT62, IQCF2, CBR4, MTTP, DNMT3B, HIF1AN, SMC4, C1S, HINT2, RAB11B, MTMR12, RFC4, PTK6, ANKRD18A, EME2, CD109,
RBPMS, HIGD1A, TIMM29, ELMO2, STYXL1, POLM, PCCA, SPA17, ANKMY2, SORL1, TBXA2R, ADGB, ANKRD42, PIK3CA, GPAM, PEX26, FGD6, MRPS34, NAP1L1, SPNS3, ZNF317, BAIAP2L1, FAM117A, MUC20, SPPL2B,
SLC29A3, PSG11, BRWD1, CD1C, RNF187, CTNNBL1, COX7B, CYREN, PRKRA, GEMIN6, TOP2A, NDUFA9, DZIP1, DHRS4, NAA40, DHRS7B, PRPSAP1, TMEM41A, AKAP7, PHAF1, KCTD16, DUSP15, ZNF594, TOP6BL, HNRNPUL2,
CHMP5, KATNA1, EDEM3, CRTC2, VEGFA, NDUFS6, ALYREF, FUBP1, CNOT12, NGFR, DHDH, NFYA, UBA52, STRADA, RIPK3, RASGRP4, CAPZA2, SLC25A26, LCORL, LOC100505841, NRAS, CBX1, RPP40, NADK2, STAG2,
CC2D1B, STK38, ZC3H7B, ACBD3, FKBP2, EIF3B, LSMEM1, ARL6IP1, FZD6, PFKFB4, QTRT2, AMDHD2, ZKSCAN1, ZNF397, FITM2, ORC3, EAF2, EFCAB14, NDRG2, RETREG2, INHBA, IL2RA, PIK3R4, CHRNA6, TTC39A,
SERINC3, GPR3, PRCC, UBC, POMGNT2, UBXN8, TCFL5, UTS2B, OGFOD1, FBXO31, SVIP, ARF3, UACA, MERTK, MMRN1, ITGB1BP1, ZER1, METTL25, IGLV1-40, LONP2, TBC1D10A, TAF10, DLC1, DENND10, SPOPL,
OR14A2, HSF4, MNX1, ITGAL, UQCC3, PALB2, CLASRP, ZBED11, TRIM39, FCRL2, TUBB2B, C19orf12, ANKRD27, CCSAP, TMEM254, WDFY4, HADHB, TRERF1, ZCCHC18, MYC, RECK, EEF1AKMT1, RPS6KA1, NSA2, MSH4,
HLA-DOB, GPR82, KIF2A, LSP1, DDOST, ATP5MF, PPCDC, S100Z, CRK, ZC3HAV1, DBF4B, MKLN1, IKZF4, COPS8, ZNF354A, GRHL3, ERMARD, MED13, FXR2, ARL14EP, ZSCAN29, TONSL, JOSD1, DHX8, NUF2,
SP7, TOMM40L, CRYGS, QPCTL, CSDE1, ADGRD1, PHLPP1, SGK1, SDHAF4, PARP8, METAP1, PRDM15, GGH, GIMAP1-GIMAP5, ZNF341, IFT27, CDKN1B, RGL4, HPX, CD276, TTC7B, MAML1, NAA16, RUSC1, C9,
VWA3B, BORCS7-ASMT, LYNX1, STAP1, NUCB1, ANGPTL6, CS, TARM1, RMDN1, SRSF5, FBXL15, PUM3, DAXX, SMIM14, DCPS, A1CF, ALG9, LRGUK, BECN1, DCTPP1, LAMP1, DENND4B, CHD6, TIMM17B, NLRX1,
DPYD, TTC16, COLQ, GFUS, MRFAP1, CFP, FAM3C, CRIM1, SKA3, BAG2, MMACHC, CTNNA2, ACD, SDC3, CIDEB, C9orf57, ZC3H12C, ROCK2, TSPAN14, ST3GAL2, BRK1, ZFYVE19, ZNF302, VAC14, DDX6,
NYAP2, AP1M1, PXK, BCL2L13, DDX46, ATP6V1A, GTF2H4, PTPRC, ELMOD2, NCKIPSD, CSHL1, MARVELD3, BEST1, XPO6, ZZEF1, NDRG1, ZCCHC14, RPL15, SDR39U1, INPP1, SIDT2, SLC29A2, ZNF672, JDP2, APOL3,
CTU1, DHX57, GCC2, ABLIM2, RTN4, C2orf81, MAFG, TLR1, EHBP1, CUL4A, DENND4A, PPP1R42, MME, ADRB1, GALNT3, NT5DC1, BARD1, TSPAN13, SP100, TSSK3, GOLGA5, TIPIN, SLU7, KLC4, QDPR,
MT1X, H2BC9, PIEZO2, IL10RB, BACH1, NUMA1, NUP88, OGFOD3, ZNF444, RPS6KA5, CD83, MADD, KIF18B, BLCAP, C12orf76, ERF, SNRNP200, SASS6, TUBGCP5, POLE4, STK10, KRT18, LPAR5, CCT8, POU2AF1,
PWP2, EFNA4, TMIGD3, ACLY, CSE1L, PPWD1, GNAS, NR2E1, EID1, BAG1, POM121, PPIE, RIMS3, INTS12, MOGS, SSU72, GINS2, PRDX1, ANKRD35, CHGB, TYW3, PFKFB2, SLC9A6, NCAPD3, PA2G4,
GXYLT1, DENR, SPON2, ZNF394, GSR, AP3B1, MAPKBP1, NCLN, NIBAN3, TAFA1, SLC16A10, RCCD1, PHYKPL, BOLA3, GATC, PRXL2B, P3H4, HJV, ZNF160, BRAP, BAZ2B, C11orf96, SYNJ1, NSL1, MRPL21,
VPS35L, DHCR7, POLDIP3, ZPR1, BRD10, GDAP2, METTL23, COL16A1, PTBP3, EML1, CPNE1, FAM220A, RASSF10, PPM1F, TEAD3, DUSP4, TCTA, NFAM1, STAT5A, NSFL1C, BSDC1, RHBDD3, RRP9, NUDT1, TMTC4,
PPP1R3D, DLX4, ZNF585A, DYRK3, NIPSNAP1, ASH2L, SEMA4A, ZFHX3, DYRK2, AKNAD1, IK, RACK1, CHRNB4, PLEKHA2, RAB37, TIMM23, PBDC1, GHDC, NEK2, AOC1, BBLN, CCDC47, KNL1, PRIM1, RBM14,
FAM120A, SLC43A2, MYBL2, CFAP73, MRPS21, MRPL24, BBS4, ZNF254, ICAM4, TMEM266, ADA2, BLOC1S2, FGGY, LILRB2, CDC20, FCMR, ZNF778, NCDN, SOCS1, RASAL1, TYMS, RPP25, AK5, GNL1, RAVER1,
AKAP8L, IL18R1, TACO1, SLC27A3, RNF113A, PUDP, MEF2A, CNTLN, IDH3A, MT-CO1, CAPN12, MIA3, ELL3, SGTB, LEF1, ARPP19, CEP57L1, GAB2, UIMC1, ATP1A1, DEPDC5, DYNLT1, POLR2E, AACS, KLF2,
DNAJC11, HPGDS, CD70, LRPAP1, GIMAP6, DUSP22, PSPC1, STING1, LUZP1, CEP164, PANK4, SLC25A32, BOLA1, SRRT, CTSB, FANCG, KRTDAP, LAX1, NAA38, BCL2L14, MAPK14, ATF2, VARS1, MSH3, LARP1,
EEF1AKMT2, MRPS18A, ACTR5, TENT4B, GALNT7, RMND1, WDR75, VXN, RDH16, LATS2, DENND5A, LAT, ETNK1, STAG3, NME1, FAM91A1, CSRNP2, MFAP2, RASAL2, NFKB1, AFMID, DDX39A, LPAR6, SUPT16H, ATP6V1G2,
GAB3, ZNF691, DCP1B, EPDR1, AMDHD1, PHF3, PPP1R18, TMEM253, COPZ1, CEP89, C3orf80, P3H3, YY1AP1, VIM, NLGN2, RPAP2, PMEPA1, TPD52, EMB, DNAJC13, FZD3, RAB40C, DDHD1, ASPSCR1, EFNA3,
SPTY2D1, PTDSS1, SIRT6, LYSET, TXNDC15, PDE4D, YLPM1, MTX1, PCM1, ANKDD1A, RNF31, MAPKAPK5, CCDC88C, ATP6V0A1, FAM107B, DCLRE1B, USP1, NOM1, FAM162A, ZNF565, UBA6, CTDP1, POLE3, PPP1R9B, ZDHHC20,
FAM43A, PNPLA3, LRRC46, GATA3, MBD1, HARS1, LYSMD4, TBX6, SPTLC2, MTIF2, KHDRBS3, TIMM22, MTA2, PROX2, CREG1, ATOH8, MINDY1, NDRG4, USP31, MKI67, TRIO, LIN54, BAG6, PHACTR1, TMEM127,
PRSS22, UBLCP1, ING1, ZBTB38, ANKLE2, POLN, MED6, ARMC1, SYNGAP1, CELF1, POFUT2, YIF1A, THOP1, ZCCHC7, GADD45A, CBX7, ST8SIA4, RNASE6, TMEM200A, ESR2, SLC25A30, TRMT112, CREB1, SPI1, ITGA5,
PLEKHM3, PHLPP2, WIPF1, EBNA1BP2, IGFBP6, XRRA1, ZFY, PTRH1, HMGXB3, AHSA1, C17orf67, COX17, GTF2A1, ZNF430, SNRNP27, PDZD8, DGKA, CREBRF, ATXN7L1, CYB561D1, PAIP2, RPL27, TMEM179B, PDGFA, WWC2,
UBR5, ABAT, IFT140, LAMTOR2, HAGHL, SRA1, CEP68, ITPRID2, PAH, UTRN, MAP2K1, RRP7A, HIPK1, COMTD1, MAP2K4, BTF3, PSMD13, MUTYH, CKLF, WNT10A, TNIP2, APPBP2, TCOF1, PPP1R15A, P2RY6,
LSM6, CRYBG2, KLF13, GATAD2A, NRBF2, CST11, SLC8B1, CCAR1, KRIT1, SAMD13, COPS7B, OAZ2, UBR4, EIF3E, DNAJC5B, ZDHHC6, TCEANC2, GSAP, MED9, RIPOR1, ALKBH8, GPR155, ABCC10, EPN2, C1orf53,
ZBTB6, ANKMY1, ZMYND19, CYP2U1, NAGLU, TRMT6, RUFY2, SLFN5, PAM, PARVB, C2orf42, STOX2, SPMIP6, VPS26C, MAP3K3, ENTPD6, SDHB, SLC37A3, MMUT, RPA2, DOP1B, DENND1A, FNDC3A, MAN2B1, LOXL3,
RAB11A, TDRD7, ADGRB1, XPO1, TRAPPC1, TAF2, ZNF549, TBL2, ALKBH5, CXorf58, RBM48, DGKG, HCLS1, VEZF1, JUND, ANAPC11, OAZ1, PSMC4, SPG11, RABL6, MAP3K4, WDR3, ASIC1, PRPF18, TMEM11,
BMPR2, ACOX3, MCRIP1, UBQLN2, ATG12, NR3C1, ACSF2, RDH14, TCF3, SLC7A2, LPIN2, CNTROB, CNOT4, TRAM2, IDI1, ERLN, NEIL1, SOX9, TFIP11, CCZ1B, SRXN1, SLC4A7, POU4F3, NADK, CYP4F22,
NRBP2, SYCP2, HSPE1-MOB4, MCFD2, ALS2, UTP4, SOX12, MCM7, FAM114A1, METTL2A, ACOT6, ZNF792, GAB1, SLC39A3, CCDC62, ABR, ZNF384, INTS13, PIGF, ZNF69, GALNT14, NEO1, KLHL36, SKOR1, EXOSC9,
SECISBP2, GLYCTK, RIMKLA, NCOA2, ITGB5, PHLDB1, CDK11A, ZNF853, OR51A7, EPHA10, RHOH, PEX12, NACA, FAXDC2, FBXO21, EXOSC5, PSMD14, DYNLT2, FBXL6, TTC8, CAPRIN1, MRPS18C, MRPS25, PARD6A, LRRC63,
MYLK, DDX39B, HLF, RAB31, ETV5, RACGAP1, ENKUR, NAA60, KPNA4, CRYM, ARPC4, BZW2, CPT1B, PTGFR, SUPT4H1, SERBP1, CCM2, TRIM35, UBE2C, NDUFC1, CC2D2B, ABCG8, MMP8, GPR35, ARHGEF11,
RPS10, WDR48, TIMM10, PIR, ZPBP, C2orf15, OPA1, FOXJ3, POLD2, TMEM219, CRAT, GUCY2C, BATF3, YIPF3, RSPRY1, SYTL5, SIRPG, TBC1D9B, SMC3, ATAD5, LRRC14, BABAM2, SSUH2, NOL11, RPL10,
MAP4K5, NDUFA13, S100P, LAT2, TOMM40, BNC2, RIMOC1, LRRK2, CSTF3, PPP1CA, ZNF524, GRK2, TMPRSS4, AMPD1, MT1F, UFSP2, DPY30, RAP1GAP, MTF1, PLEKHH3, ZNF593, TBL1XR1, C12orf60, EPHB4, AIDA,
TRNT1, DIMT1, RSBN1L, ARCN1, ITGB2, PDPR, MRPL38, C19orf38, HMGN5, ZFYVE27, ALG1, CIRBP, FAAP24, PDE11A, C2orf92, TBC1D28, HK1, ACOT7, FASTKD1, ARHGEF17, ARV1, SPATA24, TOX, EIF4H, SCO2,
MT-CYB, DDB2, TRANK1, TRIM15, EXOG, UTP18, FBXL17, PLCD1, ARL2, ZNF562, SLC27A1, SUGP2, UTP3, AVL9, GPATCH11, ZNF432, SPAG8, LIMK2, HMGN1, TMEM185B, NINJ2, ADTRP, MEIS2, ST7, ABT1,
RNF4, CMTR2, CDNF, CIAPIN1, ABHD14A, SHLD2, LEPROTL1, MAN2A2, AP5S1, ABCA5, ENTREP1, MTCH1, STX16, FBRS, GATAD2B, ADAMTSL1, ANGEL1, DNAJC2, PIGT, VPS53, DAGLA, TOPBP1, ADAM29, SLC25A28, FBXW2,
CFL1, STOM, EIF4E2, SLC16A5, LMLN, CAGE1, UBE2L5, MRPL18, CORO1A, LLGL1, ATP13A4, CLTCL1, SMAD5, GUCY1A2, BBS2, RAD18, RBM20, ZNF678, NUP35, KIAA0319, TSC22D3, MSTO1, TRIM27, SPHK2, ITPR3,
NDUFA3, KPNA5, SSH2, CGB7, H1-3, ACER2, TRBV10-1, PRPF3, TEAD4, PCIF1, ORMDL1, BHLHE40, ATXN2, KDM6B, FAM13A, LAG3, NFE2, BRCA2, XPC, TCTN3, TNPO2, TXN2, CACNA1H, TRAPPC6B, UBXN1,
ASL, BFAR, DOCK7, CYSRT1, CALML4, SPOCD1, HCFC1, SPRTN, NHLRC2, ETAA1, TRAF4, TCAF1, ABLIM3, LRP12, GORASP2, INTS14, SLFN11, HVCN1, UBE2D3, ANKRD40CL, ARID3A, ITGA10, SHISA3, LRRC47, RALGDS,
GTSF1, CLN3, IL18, UPF3A, DNAJC16, ZC3H15, HCST, HEMK1, METTL14, CSTF2, TFRC, NDUFC2-KCTD14, ZSWIM1, KCNK16, MEF2C, PON2, PIGV, HDAC10, SNTA1, ATAT1, RHOT1, ZNF84, CCT3, ESYT2, TMEM191B,
TREML4, SCLT1, NT5C1B, ATP13A1, PTPN18, P2RY14, POLK, ADCK1, DIS3L2, TPRG1, SMARCD3, ZNF181, FUNDC2, NMNAT1, VARS2, MSC, ZSCAN20, H2BC13, DGKD, GBE1, CLP1, HSPB1, GRIA2, RPL26L1, PYM1,
MRPL50, JMJD8, NICN1, TBCC, HOMEZ, DAZAP1, SPTB, SELENOM, SERHL2, SUOX, WDR89, EFNA5, ANXA4, ERVK3-1, RAB3GAP2, LPAR2, TTI2, TXNL4A, MT-ND6, AKT1S1, MRPS17, TRGJP2, HAUS8, YWHAZ, NCOA7,
KITLG, CD3E, PEX13, CSF2RB, ZNF429, ITM2C, RAB25, COX5A, CFH, ATL2, FKBP14, VAPA, PABPC1L, SOS1, PAOX, GTPBP4, GPAA1, CTSE, PPP2R1A, GABRB2, RPS3A, CHURC1-FNTB, POU2F1, SYNRG, FXYD2,
PRKCE, DYNC2I2, RASGEF1A, SYCP1, STARD10, RELT, MBNL3, MYL4, EVI2B, CHCHD7, NAPB, LRG1, SPAG6, TNFSF12, TMC6, TEX15, NFKBID, HSPE1, TBX21, GPSM1, RALGPS1, ENOPH1, RSPO3, EBPL, RANBP6,
CSNK2B, LTBR, MAP3K12, MRPL4, RNF34, SYNGR4, GPRC5C, HAUS4, TMEM258, MEMO1, UMPS, RPL18, TNS1, PHF23, AMZ2, N4BP2, MAN2A1, SLC71A3P, ZNF33A, ADRA1D, PEMT, CCDC183, FYCO1, SRI, NUTF2,
RTEL1, BAX, CRYGD, PTOV1, B4GALNT1, GABPB2, SNX12, DIXDC1, FBLN5, FIZ1, CCL3L1, MAP3K13, CNBD2, FARS2, ANKRD20A4P, PYCARD, BEND6, ATG2A, CCDC157, SIRAL1, ZNF329, THAP5, TMEM69, RABEPK, C6orf47,
METTL16, AGBL3, CXCL8, DGKH, HEXIM1, ZNF764, CRIPTO, C12orf42, MYO9B, RPP38, INSIG1, ZHX3, ASPHD1, IL1R1, VPS29, PLSCR2, SH3GL1, ATP5MC3, ARMC9, PRELID3A, CHPT1, UNKL, SETD6, CYTL1, SELENOK,
MOSPD1, GGT7, VMP1, ROPN1L, NKD1, PPM1L, LIAS, DLAT, PSMB2, HDAC2, ENC1, DDX49, DNAJB4, ZNF669, TBC1D5, HPS5, CAMSAP2, RPL7, GDF5, RPE, DUSP12, MOAP1, PLK1, KRT20, SERTAD3,
ZBTB37, STIM1, DUS3L, PARS2, MAP7, CALY, VAV2, ACSL1, FRMD3, PRTG, KATNAL1, SNAPC2, STARD6, P4HB, SEL1L, SPESP1, SAYSD1, L3MBTL3, REXO1, TMEM131L, LGALS9C, MKS1, ARL6, CBLL1, LAMTOR1,
PURG, FFAR2, JOSD2, TF, C1QTNF1, NCOR1, SIGLEC15, IGLJ5, ACBD7, SLC66A2, UBE3B, IGKV1-12, XRN1, HSPA4, FUCA2, PRPF19, OTUD6B, DNAH11, ECD, HHIPL2, URI1, IFRD2, TOB2, FAAP20, DNAAF1,
REEP3, EMC6, PRDM8, KLK10, HNRNPLL, ANKS3, PPP1R15B, MAP4, FBXO11, TEP1, RPAP1, CFAP418, UBASH3B, BATF2, GLYATL1, NECTIN3, SCFD1, SYNE1, CACNA1G, EIF2A, FANCE, PCYOX1L, TXN, RFNG, HSPD1,
KRTAP5-5, DLST, TNFRSF11B, UTP25, OTUD5, TECPR2, PRKAB2, TMCC1, PATZ1, BTBD3, CEP76, MRPS27, ZSCAN5A, ZNF569, DISP3, CDIN1, EIPR1, DYNLL2, SPRYD4, FBRSL1, ETV6, RASGEF1B, SDSL, SEMA4B, SLK,
ZBED4, ZNF175, PTPRH, NDUFS1, ABTB1, HBD, SKIL, CAPNS1, RGPD8, MTFR1L, AP3M1, TBCEL, S1PR4, NFE2L3, SLC2A6, TEN1, GAS2, SNW1, HBP1, RBM12, DST, KARS1, GALNT8, CA12, GNB2,
RTRAF, RC3H2, ELOC, ARPC1A, DOK4, KCTD9, ABCB10, RGS5, MVK, RNF227, GADD45GIP1, RIGI, UBE2E1, EHMT2, LETMD1, PRELID1, FILIP1L, LMAN2, RBM26, ILF2, CLEC12B, NOP14, TRAPPC11, PTCH1, STOML2,
SCO1, CTCF, MRPS31, SLC17A3, ACRBP, MANEAL, ZFAND1, PFDN6, RIN1, IPO7, ZNF391, PABPC1, DIO2, BANK1, DEPDC4, ENDOG, HAUS2, DNAJC18, GATB, FH, OTUD3, JAG1, STAT2, CHUK, EMC4,
RABGGTB, FBXL18, ACACA, CTDSPL, SLC12A9, RXYLT1, ZC3H14, SNX15, ZNF785, TNRC18, ZBED8L, PLTP, ACE, PSMF1, APBA1, REEP5, DYNLT2B, BTBD10, KLRG2, POLR2A, ZNF383, MAPKAPK3, RPL38, LCN8, GASK1A,
GTF2A2, YES1, DHRS7, PKP4, TMED1, ATG4B, COMMD1, MGAT4A, CGRRF1, KATNB1, DGKE, CAPN2, HSPA2, TRIM41, FDXR, PKD1L3, HSPA5, MAP2K7, CUL5, DMRTA2, CRYBB1, SH3BP1, NTS, FAM76A, HLA-C,
KCTD15, STAU1, PGK1, TCP10L, MAPK8, SLC16A14, DRC10, FKTN, MANSC1, CCL2, TRAPPC5, TBC1D10C, TIAL1, MARK2, POLG2, INO80, ANAPC4, UMAD1, MICALL2, DERL2, PLEKHO2, MRC2, KLHDC1, ATE1, RHCE,
ANKRD40, TAF9, KLHDC4, SHROOM3, IWS1, SZT2, FABP5, CEP55, GUCY2D, NUDT3, WDR25, LRRIQ3, LYZ, MRPS28, CERS5, KLC2, WDR81, CACNA1D, NDUFAF6, RAB23, GALNT6, RERG, PBRM1, KHK, TMEM63B,
NELFE, EIF2B2, COBLL1, DNAJB9, EMP3, TKFC, PROSER2, SSBP2, SRD5A1, BBS5, LIPT1, ATG5, DDX42, MPC2, GLT8D1, RPUSD1, GPR84, SRSF11, DMKN, UAP1, NOL10, EHD4, ETV2, SHF, ZBTB45,
TOMM5, DHCR24, GCN1, NUDT8, RFWD3, RRAGB, TRIM38, FBXO33, ITM2A, CACUL1, MFAP3L, HDAC6, CYBC1, ELAVL1, SLC20A2, SNRPB2, PARP3, MIS12, LTB4R, FAM222B, MANF, BCL2A1, EOLA2, TIGD6, USP54,
TOPAZ1, SMTN, TMEM43, MAP7D3, ALKBH2, SFPQ, CDK7, TP53INP1, CAMK2N1, CTH, TPST2, TCAIM, PIP4K2B, CLDN6, BMAL2, TBATA, CXCR5, HEY1, MED14, IL17RC, ZNF426, TNFRSF12A, CUL3, RPL36AL, AURKAIP1,
RAD51D, PDLIM2, H2AC20, MTMR2, NCR1, FAM120B, HMOX2, SH3KBP1, DNER, PPM1G, PLBD1, KRT10-AS1, APIP, TNFRSF10D, GLRX5, WBP1, SLC17A9, NFS1, TMEM39A, ZNF737, RPS6KL1, CNP, CNOT8, SPATA2, AGBL5,
COX16, ETFDH, RARG, TXNDC9, ACSS2, MYG1, UNC119B, P2RX1, SCAMP3, PAXBP1, CTSH, ARIH2, MTF2, PNP, APBA3, CFAP92, CD4, DHDDS, CDKN2A, NKTR, SF3B1, MCM4, SH2D3C, RABEP2, MOB3C,
GALNT12, IMP3, ZNF708, RETSAT, MAGEF1, MAP4K2, UBOX5, PROKR1, UQCRC1, SEC11A, OXSM, UGDH, DBNL, PDGFC, ELL2, TRIM2, IFI16, SYCE2, ZNF79, DYNC2I1, UNC13D, RBMS3, GSS, PLGRKT, LMCD1,
HNRNPU, ACBD5, TSC22D2, PRMT5, SLC27A6, BLTP2, DIP2C, PPP1R26, PRAG1, EPOR, PPIP5K2, RGMB, PARP16, PGGT1B, TSPAN12, AGR3, IL12A, MCAT, HERC1, ATF7, C1orf50, NEU3, SLC25A51, SERGEF, BCKDHB
